# sleep

Organism: Homo sapiens
Source: Harmonizome dataset GAD Gene-Disease Associations
Set type: disease
Association: gene-disease associations curated from genetic association studies
Measurement: genetic association by data aggregation from genome-wide association and other genetic association studies

Any process in which an organism enters and maintains a periodic, readily reversible state of reduced awareness and metabolic activity. Usually accompanied by physical relaxation, the onset of sleep in humans and other mammals is marked by a change in the electrical activity of the brain. (Gene Ontology, GO_0030431)

Genes (35):
- PELI2 (pellino E3 ubiquitin protein ligase family member 2)
- PTGDR (prostaglandin D2 receptor)
- ANKS1B (ankyrin repeat and sterile alpha motif domain containing 1B)
- LCORL (ligand dependent nuclear receptor corepressor like)
- RNF19A (ring finger protein 19A, RBR E3 ubiquitin protein ligase)
- SORCS1 (sortilin related VPS10 domain containing receptor 1)
- DLGAP1 (DLG associated protein 1)
- RGS6 (regulator of G protein signaling 6)
- OPHN1 (oligophrenin 1)
- RHBDD1 (rhomboid domain containing 1)
- CSMD1 (CUB and Sushi multiple domains 1)
- VTA1 (vesicle trafficking 1)
- MYRIP (myosin VIIA and Rab interacting protein)
- FHIT (fragile histidine triad diadenosine triphosphatase)
- IGF1R (insulin like growth factor 1 receptor)
- CD180 (CD180 molecule)
- AFF2 (ALF transcription elongation factor 2)
- COL9A1 (collagen type IX alpha 1 chain)
- ITPK1 (inositol-tetrakisphosphate 1-kinase)
- FOXN3 (forkhead box N3)
- GRM1 (glutamate metabotropic receptor 1)
- GRIK1 (glutamate ionotropic receptor kainate type subunit 1)
- EYA1 (EYA transcriptional coactivator and phosphatase 1)
- TRPA1 (transient receptor potential cation channel subfamily A member 1)
- SCN8A (sodium voltage-gated channel alpha subunit 8)
- EPB41 (erythrocyte membrane protein band 4.1)
- PRKCB (protein kinase C beta)
- DSCAM (DS cell adhesion molecule)
- OPCML (opioid binding protein/cell adhesion molecule like)
- PDE4D (phosphodiesterase 4D)
- ING3 (inhibitor of growth family member 3)
- PTPRT (protein tyrosine phosphatase receptor type T)
- NCOA7 (nuclear receptor coactivator 7)
- HABP2 (hyaluronan binding protein 2)
- NAALADL2 (N-acetylated alpha-linked acidic dipeptidase like 2)
